microRNA set: RP11-470P4.2
Species: Homo sapiens
Database: miEAA, NPInter mature

microRNAs (1):
- hsa-miR-106a-3p
